Organism: Mus musculus
Source: TransmiR v3, ChIP-seq

Level 1: binding at a predicted promoter (1):
mmu-mir-6236

Transcription factor: Naca (nascent polypeptide-associated complex alpha polypeptide)
